# self proteolysis

Organism: Canis lupus familiaris
Source: Gene Ontology annotations
Aspect: biological process
Evidence codes: IEA electronic annotation

The hydrolysis of proteins into smaller polypeptides and/or amino acids by cleavage of their own peptide bonds.

Genes annotated directly: involved in, IEA (5):
- CAPN1 (calpain 1)
- CARD8 (caspase recruitment domain family member 8)
- LOC482172
- NLRP1 (NLR family pyrin domain containing 1)
- TMPRSS6 (transmembrane serine protease 6)

Identifier: GO:0097264
Synonyms: self-proteolysis
Parent terms: is a proteolysis
